Organism: Rattus norvegicus
Source: Gene Ontology annotations
Aspect: biological process
Evidence codes: ISO sequence orthology

Genes annotated directly (2):
- Slc7a2 (solute carrier family 7 member 2): acts upstream of or within, ISO
- Slc7a3 (solute carrier family 7 member 3): involved in, ISO

GO term: L-ornithine import across plasma membrane
The directed movement of L-ornithine from outside of a cell, across the plasma membrane and into the cytosol.
Identifier: GO:0097640
Synonyms: L-ornithine import into cell
Parent terms: is a amino acid import across plasma membrane; is a L-ornithine transmembrane transport
